# presynaptic dense core vesicle exocytosis

Organism: Caenorhabditis elegans
Source: Gene Ontology annotations
Aspect: biological process
Evidence codes: IBA biological aspect of ancestor; IDA direct assay; IMP mutant phenotype

The secretion of molecules (e.g. neuropeptides and neuromodulators such as serotonin and dopamine) contained within a membrane-bounced dense in response to increased presynaptic cytosolic calcium levels.

Genes annotated directly (5):
- rab-10 (Ras-related protein Rab-10): involved in, IDA (occurs in cholinergic synapse) PMID:23100538; IMP (occurs in cholinergic synapse) PMID:23100538
- rab-5 (small monomeric GTPase): involved in, IDA (occurs in cholinergic synapse; occurs in spinal cord) PMID:23100538; IMP (occurs in cholinergic synapse; occurs in spinal cord) PMID:23100538
- unc-18 (Acetylcholine regulator unc-18): involved in, IDA (occurs in ganglion) PMID:18031683; IMP (occurs in ganglion) PMID:18031683; IBA
- unc-31 (Calcium-dependent secretion activator): involved in, IDA PMID:20515653; IMP PMID:20515653
- uncp-18 (Syntaxin-binding protein 1): involved in, IBA

Identifier: GO:0099525
Parent terms: is a calcium ion-regulated exocytosis of neurotransmitter; is a neuronal dense core vesicle exocytosis
